Organism: Homo sapiens
Source: Enrichr library ARCHS4 TFs Coexp
Set type: genes whose expression correlates most with the named gene across public RNA-seq samples
Resource: http://amp.pharm.mssm.edu/archs4

Genes (298):
ABCC1, ABHD2, ABO, ACACB, ACADVL, ACVR1B, ADCY6, AJAP1, AKT2, ALDH1L1, ANO1, AQP5, AQP7P1, ARFGEF3, ARHGAP26, ARHGAP33, ARHGEF34P, ARHGEF37, ARHGEF5, ATP10A, AZGP1, AZGP1P1, B4GALNT3, BEND7, BHLHA15,
BIN3, BTG2, C10orf90, C1QTNF3, C4B_2, CA6, CCDC85C, CDC42EP4, CDK18, CELSR2, CFAP74, CHDH, CHST1, CICP14, CIRBP, CIT, CLASP1, COL23A1, CPD, CPEB4, CREB3L2, CRELD2, CRTC3, CRY2, CSN3,
CSRNP1, CST5, CTDSPL, DBNDD1, DCAF11, DDR1, DENND2B, DHDDS, DLG3, DNAH1, DNASE1, DOC2B, DOCK1, DOP1B, DTNB, ECHDC2, ECHS1, EDA, EDN3, EEPD1, EFCAB12, EIF2AK3, EIF4BP2, ENPP5, ENTREP1,
EPHX2, ERMP1, ERN1, ETV1, EYA2, FAM110C, FAM20A, FAM20C, FARP1, FBXO10, FBXW8, FKBP5, FOXC1, FOXO3, FP325317.1, FURIN, FUT4, GAB2, GADD45B, GAL, GALNT17, GALNT6, GBA2, GIT1, GLIS3,
GOLGA8A, GOLGA8B, GPRC5B, H6PD, HDLBP, HID1, HIP1R, HM13, HOMER2, HSPB8, HTN1, HTN3, IGF1R, IRS2, ITGA9, ITPKC, ITPR2, KCNJ16, KCTD13, KCTD15, KIAA1217, KLF15, KLF9, KLHDC8A, KLHL2,
KMT2D, KMT5A, KREMEN1, KRT23, LARP1, LCN1, LIFR, LMX1B, LRP2, LRRC4, LRRTM1, MAPK8IP1, MARCKSL1P1, MAVS, MECP2, MELTF, MERTK, MGAT5, MKNK2, MLLT6, MLXIP, MROH1, MSANTD3, MTCH1, MTCL2,
MXD4, MYORG, MYRIP, NCAPD3, NCMAP, NDRG2, NDUFB1, NEBL, NET1, NFIC, NFIX, NHSL3, NIBAN1, NR4A3, NRSN1, NUDT4, NUDT4B, NUDT4P2, OBSCN, ODAM, OSBPL10, OTOGL, PACSIN2, PAX1, PAX9,
PDLIM1P4, PDXK, PER1, PGAP6, PHF2P2, PICK1, PILRB, PIWIL4, PKNOX2, PLCB1, PLCG2, PLEKHA7, PLEKHH1, PLIN5, PLPP2, PLXNB3, PNPLA7, POLR1E, PPARGC1A, PPEF2, PPP1R1B, PRB1, PRB2, PRB4, PRH1,
PROM2, PRR27, PRR4, PRRC2B, PRSS8, PTPN3, PTPRF, PTPRS, PTPRT, RALGDS, RAPGEF3, RASL10B, RGL3, RORC, ROS1, RP11-15J10.8, RP11-236F9.2, RP11-381O7.3, RP11-574E24.3, RP11-589M4.4, RP3-340B19.5, RRBP1, RTKN, RYR2, SASH1,
SEC16A, SEMA3G, SEMA6A, SFRP5, SH3BP4, SIK2, SIX2, SLC13A5, SLC20A2, SLC25A25, SLC25A29, SLC35F2, SLC9A1, SLFNL1, SLITRK5, SMCO4, SMIM10L2A, SMR3B, SND1, SOCS7, SOWAHB, SOX10, SPATS2L, ST3GAL1, ST3GAL6,
STATH, STXBP5, TACC2, TANC1, TBC1D24, TBC1D4, TBC1D8, TBCD, TECPR1, TECPR2, TEF, TESC, TH, TIGD2, TLE2, TLN2, TMED3, TMEM61, TMEM63A, TMT1A, TNS2, TOB2, TRABD2B, TRIM62, TRMT9B,
TRPV6, TSC2, TSHZ2, USP53, VGLL4, VLDLR, VPS13D, VSTM4, VWA2, WASH5P, WIPI1, WNK2, XBP1, ZBTB16, ZC3H7B, ZDHHC8BP, ZFAT, ZFP36, ZFYVE27, ZNF385D, ZNF648, ZNF652, ZNF827

Set: PRB3 human tf ARCHS4 coexpression
